Organism: Homo sapiens
Source: ChEA3 tissue library, pancreas
Content: genes co-expressed with the factor in samples of this tissue

Co-expressed genes (300):
PPARA, OFD1P17, ZBTB20, PGBD4, PCNX2, AC074141.3, RP11-114M5.1, GPLD1, SERAC1, SCYL3, GDPGP1, LRRC37A, SYT14, TDRD6, INTS6, GAN, PRKN, ARIH1, KLLN, CNR2, CTD-2538A21.1, MS4A10, ALG14, CNDP1, AICDA,
RP11-503N18.5, ABHD18, CSF2RA, SPATA6, RP5-994D16.11, SDHCP4, RP11-362F19.2, CD47, RPL5P14, FAM76A, RAD51AP1P1, PPIAL4G, NDUFB4P2, TMPRSS11B, ZNF652, AKAP17BP, ZNF284, RP3-341D10.1, RP11-21G15.1, KB-1980E6.2, RP11-354K4.1, DDX6P2, NIFKP4, SYCP3, PPIL6,
BCDIN3D, MS4A2, IL5RA, CMB9-14B22.1, TMEM239, MTND2P40, MARK2P8, MTND5P21, ZNF66, SHCBP1L, MYADML, UBTFL11, SFI1, RP1-34L19.1, SHLD2P2, ZNF92P2, MARVELD2, RHD, CRB1, OTUD4P1, AC017078.1, RP11-347H15.2, EIF2S2P5, OR2H2, SULT1A1,
RP11-792A8.3, DCUN1D3, RPS2P45, SCRG1, RP1-296G17.3, RP11-531F16.3, CD3G, FUCA1P1, LYPD4, UBTFL9, PCDHB1, ERHP1, OR7E21P, ZNF876P, AC004938.5, RP11-608O8.2, ZNF285, GCM1, AC090453.1, BTBD7P1, ZNF723, CCNL2P1, CTAGE12P, ZNF72BP, RP11-104C4.6,
AC008686.1, UBE2NL, ZNF849P, NAP1L1P2, ABC7-42418200C9.1, RP11-631M6.3, RPL22P18, RP11-43P5.1, TPT1P11, DASS-23B5.1, RP11-420K14.1, RP11-473P24.2, ZNF733P, FAM110D, SLC60A1, MIR9-1HG, AC073055.2, DNAJB5P1, RHOXF2B, CTD-3233P19.8, RP11-703I16.3, LLNLF-187D8.1, TBR1, TUBB4BP7, GPR85,
ZNF98, CFAP53, CELF4, CDKL1, RP11-93O17.2, RP5-928E24.4, CTD-2062F14.2, EFR3B, IBA57, BRD7P1, ZNF519P3, RP11-548N1.1, SLC25A48, TTC39C, AC010733.5, HMGN1P14, TRIM72, KRTAP5-4, EMX2, MTND1P14, ZSCAN4, RPS3AP46, HTATSF1P1, CCNDBP1, MYO3B,
AC091493.1, ATP8A2P2, LMO3, RP3-455H14.1, MTHFD2P1, SLC35G3, CYCSP35, RP13-383K5.4, SPMIP2, CDY7P, GBP1P1, PPM1N, PRAMEF17, CTD-2299E8.1, MYOG, HMGB3P14, LARP1BP1, NPM1P14, RP11-638L3.4, RP11-159K7.1, RP11-480O10.2, TTC17, VN1R8P, RP11-350G24.2, PPP1R12BP1,
WBP2NL, MTATP8P2, SEC63P2, TPM4P1, RP5-964H19.2, ZNF736P11Y, UBE2HP1, RPGRIP1, RP11-1217F2.22, RP11-329N22.2, RPL7AP69, ZNF680P1, AC004386.4, OR7E55P, FGF8, RP11-266E8.2, OR8B5P, AC025263.3, GNAQP1, GTF2IRD2P1, OR7E148P, RP11-359H18.2, RP6-159A1.2, RP11-307L3.2, RP11-113I24.1,
RP11-345I18.4, AK6P2, MTND5P29, RP11-382J24.2, BNIP3P8, SCUBE1, PSMC1P3, RP11-451G4.2, CELF5, ZNF688, ZNF300P1, ZNF736P1Y, GRM3, RP11-534I8.1, RP11-66N5.2, WIF1, SDAD1P2, OR7E35P, RP11-472B18.1, RP4-673D20.6, HS3ST3B1, RP11-628J14.1, RPS5P7, USP44, CDC42SE1,
FARSBP1, ST13P3, MSX1, MKRN5P, VEZF1P1, AC073264.10, RPL23AP19, SLC26A4, KIAA1210, IMPDH1P6, RP11-474L11.5, RP11-613H2.2, RPL21P135, PPP1R2B, CTD-3006G17.2, PDGFA, MTND4P13, EYA1, CIBAR1P1, CT55, TSPY5P, HNRNPA1P23, RP11-163G10.2, CDR1, SUZ12P1,
TPT1P12, RPS6P21, HMGB3P5, ILF2P1, AC083899.1, RP11-532L16.1, ZNF727, RP6-22P16.1, RPL6P21, USF1, RP11-494M8.1, RNASEH2B, AC019097.7, HNRNPA1P28, ZNF99, RP4-791C19.1, RP11-364M6.1, RP11-883G10.1, ZNF492, ANKUB1, RP11-561N12.2, ADRB1, KLHL34, RPS20P35, SYCP1,
ENO4, KXD1, TERB1, YWHAQP7, ZNF254, OR1AB1P, NDUFAF4P2, RPL7P36, GSTA9P, ZNF93, TSPYL1, IFNL3P1, EML6, KIAA0825, RP11-342F17.2, ANKRD45, RP11-309P22.1, SLC13A1, RP4-775C13.1, PRSS3P1, TOX4, ZBTB25, GON4L, GPATCH2, AFMID

Transcription factor: ZNF662 (zinc finger protein 662)
